Organism: Homo sapiens
Source: miEAA, miRPathDB GO Biological process mature

microRNAs (1):
hsa-miR-130b-3p

microRNA set: Golgi apparatus mannose trimming
